GO term: plasma membrane raft
Species: Rattus norvegicus
Database: Gene Ontology annotations
Description: A membrane raft that is part of the plasma membrane.
Identifier: GO:0044853
Parent terms: is a membrane raft; is a plasma membrane region
Child terms with annotated genes: caveola (109)
Aspect: cellular component
Evidence codes: IBA biological aspect of ancestor; IDA direct assay; IEA electronic annotation; IGI genetic interaction; ISO sequence orthology; ISS sequence or structural similarity

Genes annotated directly (23):
- Adcy8 (adenylate cyclase 8): located in, IDA PMID:19171672
- Cav2 (caveolin 2): located in, ISO; ISS PMID:15569306
- Cd177 (CD177 molecule): is active in, IBA | located in, ISO
- Chrna3 (cholinergic receptor nicotinic alpha 3 subunit): located in, IGI with Chrnb2 PMID:21540349
- Chrna7 (cholinergic receptor nicotinic alpha 7 subunit): located in, IDA PMID:21540349
- Chrnb2 (cholinergic receptor nicotinic beta 2 subunit): located in, IGI with UniProtKB:P04757 PMID:21540349
- Dag1 (dystroglycan 1): located in, IDA PMID:22613990
- Kcnd2 (potassium voltage-gated channel subfamily D member 2): located in, IDA PMID:24793047
- Lrp4 (LDL receptor related protein 4): located in, IDA PMID:17889837
- Lypd10l1 (Ly6/PLAUR domain containing 10 like 1): is active in, IBA
- Lypd4 (Ly6/Plaur domain containing 4): is active in, IBA
- Mal (mal, T-cell differentiation protein): is active in, IEA; ISO
- Myo1d (myosin ID): located in, IDA (part of intestinal villus) PMID:20089841
- Orai1 (ORAI calcium release-activated calcium modulator 1): located in, ISS; ISO
- Ptpn11 (protein tyrosine phosphatase, non-receptor type 11): located in, IDA PMID:19348936
- Reck (reversion-inducing-cysteine-rich protein with kazal motifs): is active in, IEA; ISO
- Slc5a7 (solute carrier family 5 member 7): located in, IDA PMID:24127780
- Slc6a14 (solute carrier family 6 member 14): located in, IDA PMID:20977479
- Stim1 (stromal interaction molecule 1): located in, ISS; ISO
- Taok3 (TAO kinase 3): located in, ISS; IEA; ISO
- Tex101 (testis expressed 101): is active in, IBA
- Tlr1 (toll-like receptor 1): is active in, IEA; ISO
- Trpm8 (transient receptor potential cation channel, subfamily M, member 8): located in, IDA PMID:19176480

Genes annotated directly: located in, ISO (13):
Add2, Cd8a, Cdh2, Ezr, Ms4a4a, Myo1a, Prkaca, Prkar1a, Prkar2a, Prtn3, Selplg, Skap1, Trabd2b

Genes annotated directly: located in, IEA; ISO (8):
Calhm1, Flot1, Has2, Itgam, Itgb2, Lcp2, Ms4a1, Trem2

Genes annotated directly: is active in, ISO (4):
- Cntnap2 (contactin associated protein 2)
- Tlr2 (toll-like receptor 2)
- Gdpd5 (glycerophosphodiester phosphodiesterase domain containing 5)
- Tnfrsf10b (TNF receptor superfamily member 10b)

Shown not to apply (1):
- Siglec1 (sialic acid binding Ig like lectin 1): located in, ISO

Further genes annotated to more specific terms (105):
AABR07054614.1 Adcyap1r1 Adra1a Adra1b Adrb2 Adtrp Akap6 Aqp1 Asah2 Atp1a1 Atp1a2 Atp1b1 Atp1b3 Bmpr1a Bmpr2 Cacna1c Cacna1h Cav1 Cav3 Cavin1 Cavin2 Cavin3 Cavin4 Cbl Cd36
Cd36l1 Cdh1 Cdh13 Cdh15 Cln3 Coro1c Ctnna1 Ctnnb1 Ctnnd1 Ctsb Dlc1 Drd1 Efna5 Ehd2 ENSRNOG00000067941 Entpd1 Erbb4 F2r Faslg Flot2 Fxyd1 Gnaq Grk2 Hck Hdac6
Hk1 Hmox1 Hsp90aa1 Htr2a Igf1r Insr Irs1 Jak2 Kcnd3 Kcnma1 Kif18a Ldlr Lipe LOC134486712 Lrp6 Lrp8 Lrrk2 Mapk1 Mapk3 Mlc1 Myof Neu3 Nlk Nos1 Nos1ap
Nos3 P2ry12 Pacsin2 Pld2 Plpp1 Plpp2 Plvap Popdc1 Ptch1 Ptgis Ptgs2 Rangrf Scarb1 Scn5a Sele Slc22a6 Slc27a1 Slc2a1 Slc2a3 Slc6a3 Smo Smpd2 Sorbs1 Src Tfpi
Tgfbr1 Tgfbr2 Trpc4 Tsc2 Vdr
